Organism: Homo sapiens
Source: miEAA, NPInter mature

microRNAs (1):
- hsa-miR-93-3p

microRNA set: NTHL1
